Disease: Internal Carotid Artery Diseases
Species: Homo sapiens
Database: DisGeNET, all sources
UMLS: C0750986
Class: Disease or Syndrome

Score 0.3 or more (11):
AGT, APOE, FASLG, GSTP1, HMOX1, PLAU, PODXL, CCL2, TP53, CD163, MRAS
